microRNA set: mir-6133
Organism: Homo sapiens
Source: miEAA, miRBase Family precursor

microRNAs (1):
hsa-mir-6133
